Organism: Gallus gallus
Source: Gene Ontology annotations
Aspect: cellular component
Evidence codes: IEA electronic annotation

Genes annotated directly (1):
- NXT2: part of, IEA

GO term: nuclear RNA export factor complex
A protein complex that contains two proteins (know in several organisms, including Drosophila, as NXF1 and NXF2) and is required for the export of the majority of mRNAs from the nucleus to the cytoplasm; localized in the nucleoplasm and at both the nucleoplasmic and cytoplasmic faces of the nuclear pore complex; shuttles between the nucleus and the cytoplasm.
Identifier: GO:0042272
Synonyms: Mex67-Mtr2 complex; NXF1-NXT1 complex; TAP-p15 complex
Parent terms: is a nuclear protein-containing complex
